# myositis

Organism: Rattus norvegicus
Source: Alliance of Genome Resources disease annotations
Evidence codes: IEA electronic annotation

A myopathy characterized by muscle inflammation.

Associated genes (17):
- Fcgr3a (Fc gamma receptor 3A): implicated via orthology, IEA based on FCGR3A (Hsa)
- Hgf (hepatocyte growth factor): marker via orthology, IEA based on HGF (Hsa)
- Il18 (interleukin 18): marker via orthology, IEA based on IL18 (Hsa)
- Il1rn (interleukin 1 receptor antagonist): marker via orthology, IEA based on IL1RN (Hsa)
- Ptpn22 (protein tyrosine phosphatase, non-receptor type 22): implicated via orthology, IEA based on PTPN22 (Hsa)
- RT1-A2 (RT1 class Ia, locus A2): implicated via orthology, IEA based on H2-K1 (Mmu)
- RT1-B (RT1 class II, locus B): implicated via orthology, IEA based on HLA-DQB1 (Hsa)
- RT1-Ba (RT1 class II, locus Ba): implicated via orthology, IEA based on HLA-DQA1 (Hsa)
- RT1-Bb (RT1 class II, locus Bb): implicated via orthology, IEA based on HLA-DQB1 (Hsa)
- RT1-CE1 (RT1 class I, locus1): implicated via orthology, IEA based on H2-K1 (Mmu)
- RT1-CE14 (RT1 class I, locus CE14): implicated via orthology, IEA based on H2-K1 (Mmu)
- RT1-CE16 (RT1 class I, locus CE16): implicated via orthology, IEA based on H2-K1 (Mmu)
- RT1-CE2 (RT1 class I, locus CE2): implicated via orthology, IEA based on H2-K1 (Mmu)
- RT1-Db1 (RT1 class II, locus Db1): implicated via orthology, IEA based on HLA-DRB1 (Hsa)
- RT1-Db2 (RT1 class II, locus Db2): implicated via orthology, IEA based on HLA-DRB1 (Hsa)
- Srsf1 (serine and arginine rich splicing factor 1): marker via orthology, IEA based on SRSF1 (Hsa)
- Tnf (tumor necrosis factor): marker via orthology, IEA based on TNF (Hsa)

Further genes annotated to more specific terms (76):
- Aars1 (alanyl-tRNA synthetase 1)
- Aars2 (alanyl-tRNA synthetase 2, mitochondrial)
- Angptl2 (angiopoietin-like 2)
- Anxa11 (annexin A11)
- App (amyloid beta precursor protein)
- Bmp4 (bone morphogenetic protein 4)
- C3 (complement C3)
- Cat (catalase)
- Ccl12 (C-C motif chemokine ligand 12)
- Ccl2 (C-C motif chemokine ligand 2)
- Ccn2 (cellular communication network factor 2)
- Ccr2 (C-C motif chemokine receptor 2)
- Cd36 (CD36 molecule)
- Cd40 (CD40 molecule)
- Cd40lg (CD40 ligand)
- Cfb (complement factor B)
- Clu (clusterin)
- Comt (catechol-O-methyltransferase)
- Csnk1a1 (casein kinase 1, alpha 1)
- Cx3cl1 (C-X3-C motif chemokine ligand 1)
- Dag1 (dystroglycan 1)
- Egf (epidermal growth factor)
- Eln (elastin)
- Fas (Fas cell surface death receptor)
- Fmod (fibromodulin)
- Gne (glucosamine (UDP-N-acetyl)-2-epimerase/N-acetylmannosamine kinase)
- Gstm1 (glutathione S-transferase mu 1)
- Gstm2 (glutathione S-transferase mu 2)
- H2-m10.6l (histocompatibility 2, M region locus 10.6 like)
- Havcr2 (hepatitis A virus cellular receptor 2)
- Hnrnpa1 (heterogeneous nuclear ribonucleoprotein A1)
- Hnrnpa1-ps20 (heterogeneous nuclear ribonucleoprotein A1, pseudogene 20)
- Hnrnpa2b1 (heterogeneous nuclear ribonucleoprotein A2/B1)
- Hnrnpa3 (heterogeneous nuclear ribonucleoprotein A3)
- Hnrnpab (heterogeneous nuclear ribonucleoprotein A/B)
- Ifng (interferon gamma)
- Il4 (interleukin 4)
- LOC100911361 (heterogeneous nuclear ribonucleoprotein A3-like)
- LOC120096281 (heterogeneous nuclear ribonucleoprotein A3-like)
- Lrp5 (LDL receptor related protein 5)
- Lta (lymphotoxin alpha)
- Mbl2 (mannose binding lectin 2)
- Mmp1 (matrix metallopeptidase 1)
- Mmp9 (matrix metallopeptidase 9)
- Msi1 (musashi RNA-binding protein 1)
- Msi2 (musashi RNA-binding protein 2)
- Myh13 (myosin heavy chain 13)
- Myh15 (myosin, heavy chain 15)
- Myh2 (myosin heavy chain 2)
- Myh3 (myosin heavy chain 3)
- Myh4 (myosin heavy chain 4)
- Myh6 (myosin heavy chain 6)
- Myh7 (myosin heavy chain 7)
- Myh7b (myosin heavy chain 7B)
- Otulin (OTU deubiquitinase with linear linkage specificity)
- Pms1 (PMS1 homolog 1, mismatch repair system component)
- Postn (periostin)
- Psmc5 (proteasome 26S subunit, ATPase 5)
- Robo1 (roundabout guidance receptor 1)
- RT1-A1 (RT1 class Ia, locus A1)
- RT1-CE11 (RT1 class I, locus CE11)
- RT1-M10-ps4 (RT1 class I, locus M10, pseudogene 4)
- RT1-M2 (RT1 class Ib, locus M2)
- RT1-S3 (RT1 class Ib, locus S3)
- Slit2 (slit guidance ligand 2)
- Sod2 (superoxide dismutase 2)
- Stat4 (signal transducer and activator of transcription 4)
- Thbd (thrombomodulin)
- Tlr2 (toll-like receptor 2)
- Tlr4 (toll-like receptor 4)
- Tlr9 (toll-like receptor 9)
- Tnfrsf1a (TNF receptor superfamily member 1A)
- Tnfrsf1b (TNF receptor superfamily member 1B)
- Tubg1 (tubulin, gamma 1)
- Vcp (valosin-containing protein)
- Vdr (vitamin D receptor)

Identifier: DOID:633
Synonyms: focal myositides; Focal Myositis; Idiopathic Inflammatory Myopathies; Idiopathic Inflammatory Myopathy; Idiopathic Inflammatory Myositis; Infectious Myositides
Parent terms: is a myopathy; is a Inflammation
Child terms with annotated genes: polymyositis (47); inclusion body myositis (32); fibromyalgia (25); myositis ossificans (1); tendinitis (5)
